carboxylic acid metabolic process
Candida tropicalis MYA-3404, Gene Ontology annotations

The chemical reactions and pathways involving carboxylic acids, any organic acid containing one or more carboxyl (COOH) groups or anions (COO-).

Identifier: GO:0019752
Synonyms: carboxylic acid metabolism
Parent terms: is a oxoacid metabolic process
Child terms with annotated genes: sulfur amino acid metabolic process (17); arginine metabolic process (7); icosanoid metabolic process (9); aromatic amino acid metabolic process (21); branched-chain amino acid metabolic process (12); monocarboxylic acid metabolic process (65); dicarboxylic acid metabolic process (9); carboxylic acid biosynthetic process (85); carboxylic acid catabolic process (26); tricarboxylic acid metabolic process (5); proteinogenic amino acid metabolic process (61); non-proteinogenic amino acid metabolic process (5)
Aspect: biological process
Evidence codes: IEA electronic annotation

Genes annotated directly: acts upstream of or within, IEA (10):
ARA1, CTRG_02202, CTRG_02474, CTRG_03472, GAD1, ICL1, LEU4, LEU42, LYS21, LYS22

Further genes annotated to more specific terms (152):
ARG1, CTRG_02996, FOX2, THR1, CTRG_03162, CTRG_05853, CTRG_04406, BAT21, ILV6, CTRG_00773, CTRG_02569, CTRG_02995, ARG4, CTRG_01109, HIS7, CTRG_04682, SER2, ERG25, LKH1, CTRG_01779, CTF1, MET15, ARG8, ERG3, ILV2,
PUT1, ALK8, MET16, HGT4, CTRG_01907, ARG5,6, CTRG_05854, TRP1, LAB5, IDP2, OLE1, POX1, SUR2, THR4, HIS3, CTRG_00534, LAT1, POT1, FUM12, HOM6, CAT2, LYS4, CTRG_01006, BIO2, CTRG_00959,
GCV2, FBA1, SLD1, CTRG_04309, CTRG_04980, LYS1, CCC2, MET2, GCV3, CTRG_01277, PGK1, PHA2, CTRG_02772, LYS12, MDH1, ADR1, MET1, ACP12, ECM42, ACP1, CTRG_04278, ARO2, ILV1, PCK1, HIS5,
TYR1, MLS1, PEX5, PFK1, ARO7, ILV5, CTRG_04184, CTRG_06122, CTRG_02332, CCC1, CTRG_01662, LEU1, CTRG_05546, LEU2, HIS1, OLE2, GPM2, CTRG_02026, CDG1, MDH1-3, HOM2, ADH1, POX1-3, BAT22, ARO4,
CDC19, PGI1, CEM1, ACC1, SHM2, CTRG_04781, PDA1, MAE1, FAS2, CTRG_05126, ENO1, IDP1, CTRG_01663, UGA2, DFR1, CAR1, ERG251, PFK2, CTRG_01492, ARO9, CTRG_03852, SHM1, FDH1, GLK1, ILV3,
GCV1, FTH1, ARO8, MET13, ARO1, MDH1-1, FAD3, CTRG_03020, PDC11, PPT2, ARG83, CYB2, DES1, ARO3, FAS1, GPM1, PXP2, TRP2, ACH1, SPT23, CYS4, MET4, PAN6, CPA1, HIS4,
FAD2, CTRG_04903
